Disease: adenosquamous lung carcinoma
Species: Rattus norvegicus
Database: Rat Genome Database disease ontology annotations
Description: An adenosquamous carcinoma located in lung that derives from lung tissue composed of at least 10% by volume each of squamous cell carcinoma (SqCC) and adenocarcinoma (AdC) cells.
Identifier: DOID:4829
Parent terms: is a lung cancer; is a adenosquamous carcinoma
Evidence codes: ISO sequence orthology

Genes annotated directly (1):
- Ttr (transthyretin): ISO PMID:26943652
